transcriptional start site selection at RNA polymerase II promoter
Drosophila melanogaster, Gene Ontology annotations

Any process involved in the selection of the specific location within the template strand of an RNA polymerase II promoter for hybridization of the cognate ribonucleotides and formation of first phosphodiester bond within the nascent transcript.

Identifier: GO:0001174
Parent terms: is a DNA-templated transcriptional start site selection; part of transcription initiation at RNA polymerase II promoter
Aspect: biological process
Evidence codes: IBA biological aspect of ancestor; IDA direct assay

Genes annotated directly (1):
- TfIIB (Transcription factor IIB): involved in, IDA PMID:1644295; IBA
